Echinochloa crus-galli: curated Gene Ontology annotations
Source: UniProt-GOA
Evidence codes: IDA direct assay; ISS sequence or structural similarity

defense response to fungus (biological process, GO:0050832)
- B3EWR6 (Antimicrobial peptides): involved in, IDA PMID:21561864; involved in, IDA PMID:22940285

extracellular region (cellular component, GO:0005576)
- B3EWR6: located in, ISS
